Organism: Arabidopsis thaliana
Source: AGRIS AtRegNet

Confirmed direct targets, PMID 25533953 (2):
PHB CYP98A3

Transcription factor: LZF1 (AT1G78600)
